Organism: Homo sapiens
Source: Human Phenotype Ontology gene annotations

Genes with this phenotype in their diseases (200):
- ABCA4 (ATP binding cassette subfamily A member 4): Retinitis pigmentosa (ORPHA:791, very frequent); retinitis pigmentosa 19 (OMIM:601718)
- ACOX1: Peroxisomal acyl-CoA oxidase deficiency (ORPHA:2971, very frequent)
- ADGRV1: Usher syndrome type 2 (ORPHA:231178, very frequent)
- AGBL5: Retinitis pigmentosa (ORPHA:791, very frequent)
- AGK: Congenital cataract-hypertrophic cardiomyopathy-mitochondrial myopathy syndrome (ORPHA:1369, occasional)
- AHI1: Retinitis pigmentosa (ORPHA:791, very frequent); Joubert syndrome 3 (OMIM:608629)
- AHR: Retinitis pigmentosa (ORPHA:791, very frequent)
- AIPL1: Leber congenital amaurosis (ORPHA:65, frequent)
- ALMS1: Leber congenital amaurosis (ORPHA:65, frequent)
- ARHGEF18: Retinitis pigmentosa (ORPHA:791, very frequent)
- ARL2BP: Retinitis pigmentosa (ORPHA:791, very frequent)
- ARL3: Retinitis pigmentosa (ORPHA:791, very frequent)
- ARL6: Bardet-Biedl syndrome (ORPHA:110, frequent); Retinitis pigmentosa (ORPHA:791, very frequent)
- ARSG: Usher syndrome type 3 (ORPHA:231183, very frequent)
- BBIP1: Bardet-Biedl syndrome (ORPHA:110, frequent)
- BBS1: Bardet-Biedl syndrome (ORPHA:110, frequent); Retinitis pigmentosa (ORPHA:791, very frequent)
- BBS10 (Bardet-Biedl syndrome 10): Bardet-Biedl syndrome (ORPHA:110, frequent)
- BBS12: Bardet-Biedl syndrome (ORPHA:110, frequent)
- BBS2: Bardet-Biedl syndrome (ORPHA:110, frequent); Retinitis pigmentosa (ORPHA:791, very frequent)
- BBS4: Bardet-Biedl syndrome (ORPHA:110, frequent)
- BBS5: Bardet-Biedl syndrome (ORPHA:110, frequent)
- BBS7: Bardet-Biedl syndrome (ORPHA:110, frequent)
- BBS9: Bardet-Biedl syndrome (ORPHA:110, frequent)
- BEST1: Retinitis pigmentosa (ORPHA:791, very frequent); vitelliform macular dystrophy 2 (OMIM:153700); retinitis pigmentosa 50 (OMIM:613194)
- CA4 (carbonic anhydrase 4): Retinitis pigmentosa (ORPHA:791, very frequent)
- CABP4: Leber congenital amaurosis (ORPHA:65, frequent)
- CACNA1F: Åland Islands eye disease (ORPHA:178333, very frequent)
- CAPN5: CAPN5-related vitreoretinopathy (OMIM:193235)
- CC2D2A: Retinitis pigmentosa (ORPHA:791, very frequent)
- CDH23: Usher syndrome type 1 (ORPHA:231169, very frequent)
- CDHR1: Retinitis pigmentosa (ORPHA:791, very frequent)
- CEP104: Joubert syndrome 25 (OMIM:616781, 1/3)
- CEP19: Bardet-Biedl syndrome (ORPHA:110, frequent)
- CEP290 (centrosomal protein 290): Leber congenital amaurosis (ORPHA:65, frequent); Bardet-Biedl syndrome (ORPHA:110, frequent)
- CEP78: Usher syndrome type 3 (ORPHA:231183, very frequent)
- CERKL: Retinitis pigmentosa (ORPHA:791, very frequent)
- CFAP20: Retinitis pigmentosa (ORPHA:791, very frequent); retinitis pigmentosa 107 (OMIM:621587, 4/4)
- CFAP418: Bardet-Biedl syndrome (ORPHA:110, frequent); Retinitis pigmentosa (ORPHA:791, very frequent)
- CHM: Choroideremia (ORPHA:180, very frequent)
- CLRN1: Retinitis pigmentosa (ORPHA:791, very frequent); Usher syndrome type 3 (ORPHA:231183, very frequent)
- CNGA1: Retinitis pigmentosa (ORPHA:791, very frequent)
- CNGB1: Retinitis pigmentosa (ORPHA:791, very frequent); retinitis pigmentosa 45 (OMIM:613767, 1/1)
- CNGB3: Progressive cone dystrophy (ORPHA:1871, very frequent)
- COL25A1: Congenital fibrosis of extraocular muscles (ORPHA:45358, frequent)
- COQ8B: Retinitis pigmentosa (ORPHA:791, very frequent)
- CRB1: Leber congenital amaurosis (ORPHA:65, frequent); Retinitis pigmentosa (ORPHA:791, very frequent)
- CRX: Leber congenital amaurosis (ORPHA:65, frequent); Retinitis pigmentosa (ORPHA:791, very frequent); cone-rod dystrophy 2 (OMIM:120970)
- CWC27: Brachydactyly-short stature-retinitis pigmentosa syndrome (ORPHA:166035, occasional)
- DHDDS: Retinitis pigmentosa (ORPHA:791, very frequent)
- DHX38: Retinitis pigmentosa (ORPHA:791, very frequent)
- DNAJC30 (DnaJ heat shock protein family (Hsp40) member C30): Leber hereditary optic neuropathy (ORPHA:104, occasional)
- EMC1: cerebellar atrophy, visual impairment, and psychomotor retardation; (OMIM:616875, 3/6)
- ESPN: Usher syndrome type 1 (ORPHA:231169, very frequent)
- EYS: Retinitis pigmentosa (ORPHA:791, very frequent)
- FAM161A: Retinitis pigmentosa (ORPHA:791, very frequent)
- FSCN2: Retinitis pigmentosa (ORPHA:791, very frequent)
- FSD1L: Retinitis pigmentosa (ORPHA:791, very frequent); Retinitis pigmentosa 109 (OMIM:621656, 3/3)
- GDF6: Leber congenital amaurosis (ORPHA:65, frequent)
- GNAT2: Progressive cone dystrophy (ORPHA:1871, very frequent)
- GNB5: Lodder-Merla syndrome, type 1, with impaired intellectual development and cardiac arrhythmia (OMIM:617173, 3/9); GNB5-related intellectual disability-cardiac arrhythmia syndrome (ORPHA:542306, frequent)
- GTPBP2: Jaberi-Elahi syndrome (OMIM:617988, 2/2)
- GUCA1A: Progressive cone dystrophy (ORPHA:1871, very frequent)
- GUCA1B: Retinitis pigmentosa (ORPHA:791, very frequent)
- GUCY2D (guanylate cyclase 2D, retinal): Leber congenital amaurosis (ORPHA:65, frequent)
- HADHA: Long chain 3-hydroxyacyl-CoA dehydrogenase deficiency (ORPHA:5, frequent)
- HARS1: Usher syndrome type 3 (ORPHA:231183, very frequent)
- HGSNAT: Retinitis pigmentosa (ORPHA:791, very frequent)
- HKDC1: Retinitis pigmentosa (ORPHA:791, very frequent)
- IDH3A: Retinitis pigmentosa (ORPHA:791, very frequent)
- IDH3B: Retinitis pigmentosa (ORPHA:791, very frequent)
- IFT140: Leber congenital amaurosis (ORPHA:65, frequent); Retinitis pigmentosa (ORPHA:791, very frequent)
- IFT172: Bardet-Biedl syndrome (ORPHA:110, frequent); Retinitis pigmentosa (ORPHA:791, very frequent)
- IFT27: Bardet-Biedl syndrome (ORPHA:110, frequent)
- IFT43: Retinitis pigmentosa (ORPHA:791, very frequent)
- IFT74: Bardet-Biedl syndrome (ORPHA:110, frequent)
- IFT88: Retinitis pigmentosa (ORPHA:791, very frequent)
- IMPDH1: Leber congenital amaurosis (ORPHA:65, frequent); Retinitis pigmentosa (ORPHA:791, very frequent)
- IMPG1: Retinitis pigmentosa (ORPHA:791, very frequent)
- IMPG2: Retinitis pigmentosa (ORPHA:791, very frequent)
- INPP4A: neurodevelopmental disorder with growth impairment, quadriparesis, and poor or absent speech (OMIM:621354, 1/1)
- IQCB1: Leber congenital amaurosis (ORPHA:65, frequent)
- KCNJ13 (potassium inwardly rectifying channel subfamily J member 13): Leber congenital amaurosis (ORPHA:65, frequent)
- KIAA1549: Retinitis pigmentosa (ORPHA:791, very frequent)
- KIF21A (kinesin family member 21A): Congenital fibrosis of extraocular muscles (ORPHA:45358, frequent)
- KIZ: Retinitis pigmentosa (ORPHA:791, very frequent)
- KLHL7: Retinitis pigmentosa (ORPHA:791, very frequent)
- LCA5: Leber congenital amaurosis (ORPHA:65, frequent)
- LRAT: Leber congenital amaurosis (ORPHA:65, frequent); Retinitis pigmentosa (ORPHA:791, very frequent)
- LZTFL1: Bardet-Biedl syndrome (ORPHA:110, frequent)
- MAK: Retinitis pigmentosa (ORPHA:791, very frequent)
- MCOLN1: Mucolipidosis type IV (ORPHA:578, occasional)
- MERTK: Retinitis pigmentosa (ORPHA:791, very frequent)
- MKKS: Bardet-Biedl syndrome (ORPHA:110, frequent)
- MKS1 (MKS transition zone complex subunit 1): Bardet-Biedl syndrome (ORPHA:110, frequent)
- MT-ATP6: Leber hereditary optic neuropathy (ORPHA:104, occasional)
- MT-CO1: Leber hereditary optic neuropathy (ORPHA:104, occasional)
- MT-CO3: Leber hereditary optic neuropathy (ORPHA:104, occasional)
- MT-CYB: Leber hereditary optic neuropathy (ORPHA:104, occasional)
- MT-ND1: Leber hereditary optic neuropathy (ORPHA:104, occasional)
- MT-ND2: Leber hereditary optic neuropathy (ORPHA:104, occasional)
- MT-ND4: Leber hereditary optic neuropathy (ORPHA:104, occasional)
- MT-ND4L: Leber hereditary optic neuropathy (ORPHA:104, occasional)
- MT-ND5: Leber hereditary optic neuropathy (ORPHA:104, occasional)
- MT-ND6: Leber hereditary optic neuropathy (ORPHA:104, occasional)
- MT-TS2: Usher syndrome type 3 (ORPHA:231183, very frequent)
- MYO7A: Usher syndrome type 2 (ORPHA:231178, very frequent); Usher syndrome type 1B (OMIM:276900, 1/1); Usher syndrome type 1 (ORPHA:231169, very frequent)
- NDUFS2 (NADH:ubiquinone oxidoreductase core subunit S2): Leber hereditary optic neuropathy (ORPHA:104, occasional)
- NEK2: Retinitis pigmentosa (ORPHA:791, very frequent)
- NMNAT1: Leber congenital amaurosis (ORPHA:65, frequent)
- NOTCH3: cerebral arteriopathy, autosomal dominant, with subcortical infarcts and leukoencephalopathy, type 1 (OMIM:125310)
- NPHP1: Bardet-Biedl syndrome (ORPHA:110, frequent)
- NR2E3: Retinitis pigmentosa (ORPHA:791, very frequent)
- NRL: Retinitis pigmentosa (ORPHA:791, very frequent); enhanced S-cone syndrome 2 (OMIM:621371, 1/1)
- OFD1: Retinitis pigmentosa (ORPHA:791, very frequent)
- OPN1LW: Blue cone monochromatism (ORPHA:16, occasional)
- OPN1MW: Blue cone monochromatism (ORPHA:16, occasional)
- OTX2: Leber congenital amaurosis (ORPHA:65, frequent)
- PCARE: Retinitis pigmentosa (ORPHA:791, very frequent); retinitis pigmentosa 54 (OMIM:613428)
- PCDH15: Usher syndrome type 1 (ORPHA:231169, very frequent)
- PCYT1A: Leber congenital amaurosis (ORPHA:65, frequent)
- PDE6A: Retinitis pigmentosa (ORPHA:791, very frequent); retinitis pigmentosa 43 (OMIM:613810)
- PDE6B: Retinitis pigmentosa (ORPHA:791, very frequent)
- PDE6C: Progressive cone dystrophy (ORPHA:1871, very frequent)
- PDE6G: Retinitis pigmentosa (ORPHA:791, very frequent)
- PDZD7: Usher syndrome type 2 (ORPHA:231178, very frequent)
- PEX1: peroxisome biogenesis disorder 1A (Zellweger) (OMIM:214100)
- PHOX2A: Congenital fibrosis of extraocular muscles (ORPHA:45358, frequent)
- PIEZO2: arthrogryposis- oculomotor limitation-electroretinal anomalies syndrome (OMIM:108145); Arthrogryposis-oculomotor limitation-electroretinal anomalies syndrome (ORPHA:1154, frequent)
- PNPLA6: Cerebellar ataxia-hypogonadism syndrome (ORPHA:1173, very frequent)
- POGZ: intellectual disability-microcephaly-strabismus-behavioral abnormalities syndrome (OMIM:616364, 1/2)
- POMGNT1: Retinitis pigmentosa (ORPHA:791, very frequent)
- PRCD: Retinitis pigmentosa (ORPHA:791, very frequent)
- PROM1: Retinitis pigmentosa (ORPHA:791, very frequent)
- PRPF3: Retinitis pigmentosa (ORPHA:791, very frequent)
- PRPF31: Retinitis pigmentosa (ORPHA:791, very frequent)
- PRPF4: Retinitis pigmentosa (ORPHA:791, very frequent)
- PRPF6: Retinitis pigmentosa (ORPHA:791, very frequent)
- PRPF8: Retinitis pigmentosa (ORPHA:791, very frequent)
- PRPH2: Leber congenital amaurosis (ORPHA:65, frequent); Retinitis pigmentosa (ORPHA:791, very frequent); retinitis pigmentosa 7 (OMIM:608133)
- RBP3: Retinitis pigmentosa (ORPHA:791, very frequent)
- RD3: Leber congenital amaurosis (ORPHA:65, frequent)
- RDH12: Leber congenital amaurosis (ORPHA:65, frequent); Retinitis pigmentosa (ORPHA:791, very frequent)
- RDH8: Stargardt disease 5 (OMIM:621259, 1/1)
- REEP6: Retinitis pigmentosa (ORPHA:791, very frequent)
- RGR: Retinitis pigmentosa (ORPHA:791, very frequent)
- RHO: Retinitis pigmentosa (ORPHA:791, very frequent); retinitis pigmentosa 4 (OMIM:613731, 2/2)
- RLBP1: Retinitis pigmentosa (ORPHA:791, very frequent); Bothnia retinal dystrophy (OMIM:607475)
- RNF216: Cerebellar ataxia-hypogonadism syndrome (ORPHA:1173, very frequent)
- RNU4-2: Retinitis pigmentosa (ORPHA:791, very frequent)
- RNU6-1: Retinitis pigmentosa (ORPHA:791, very frequent)
- RNU6-2: Retinitis pigmentosa (ORPHA:791, very frequent)
- RNU6-8: Retinitis pigmentosa (ORPHA:791, very frequent)
- RNU6-9: Retinitis pigmentosa (ORPHA:791, very frequent)
- ROM1: Retinitis pigmentosa (ORPHA:791, very frequent); retinitis pigmentosa 7 (OMIM:608133)
- RP1: Retinitis pigmentosa (ORPHA:791, very frequent)
- RP1L1 (RP1 like 1): Retinitis pigmentosa (ORPHA:791, very frequent)
- RP2: Retinitis pigmentosa (ORPHA:791, very frequent)
- RP9: Retinitis pigmentosa (ORPHA:791, very frequent)
- RPE65: Leber congenital amaurosis (ORPHA:65, frequent); Retinitis pigmentosa (ORPHA:791, very frequent)
- RPGR: Retinitis pigmentosa (ORPHA:791, very frequent)
- RPGRIP1: Leber congenital amaurosis (ORPHA:65, frequent); Leber congenital amaurosis 6 (OMIM:613826, 34/34); cone-rod dystrophy 13 (OMIM:608194, 15/15)
- RS1: X-linked retinoschisis (ORPHA:792, very frequent)
- SAG: Retinitis pigmentosa (ORPHA:791, very frequent)
- SAXO6: Retinitis pigmentosa (ORPHA:791, very frequent)
- SCAPER: Bardet-Biedl syndrome (ORPHA:110, frequent); Retinitis pigmentosa (ORPHA:791, very frequent)
- SCLT1: Bardet-Biedl syndrome (ORPHA:110, frequent)
- SDCCAG8: Bardet-Biedl syndrome (ORPHA:110, frequent)
- SEMA4A (semaphorin 4A): Retinitis pigmentosa (ORPHA:791, very frequent)
- SLC25A4: Congenital cataract-hypertrophic cardiomyopathy-mitochondrial myopathy syndrome (ORPHA:1369, occasional)
- SLC7A14: Retinitis pigmentosa (ORPHA:791, very frequent)
- SNRNP200: Retinitis pigmentosa (ORPHA:791, very frequent)
- SPATA7: Leber congenital amaurosis (ORPHA:65, frequent); Retinitis pigmentosa (ORPHA:791, very frequent)
- SSBP1: optic atrophy 13 with retinal and foveal abnormalities (OMIM:165510)
- SUCLA2: Mitochondrial DNA depletion syndrome, encephalomyopathic form with methylmalonic aciduria (ORPHA:1933, very frequent)
- TIMM8A: deafness dystonia syndrome (OMIM:304700)
- TIMP3: Sorsby fundus dystrophy (OMIM:136900)
- TKFC: Congenital cataract-hypertrophic cardiomyopathy-mitochondrial myopathy syndrome (ORPHA:1369, occasional)
- TMEM216: Retinitis pigmentosa (ORPHA:791, very frequent)
- TOPORS: Retinitis pigmentosa (ORPHA:791, very frequent); retinitis pigmentosa 31 (OMIM:609923, frequent)
- TRIM32: Bardet-Biedl syndrome (ORPHA:110, frequent)
- TRPM1: congenital stationary night blindness 1C (OMIM:613216, 1/1)
- TTC8: Bardet-Biedl syndrome (ORPHA:110, frequent); Retinitis pigmentosa (ORPHA:791, very frequent)
- TUB: Retinitis pigmentosa (ORPHA:791, very frequent)
- TUBA1A: Congenital fibrosis of extraocular muscles (ORPHA:45358, frequent)
- TUBB2B: Congenital fibrosis of extraocular muscles (ORPHA:45358, frequent)
- TUBB3 (tubulin beta 3 class III): Congenital fibrosis of extraocular muscles (ORPHA:45358, frequent)
- TUBB4B: Leber congenital amaurosis (ORPHA:65, frequent)
- TULP1: Leber congenital amaurosis (ORPHA:65, frequent); Retinitis pigmentosa (ORPHA:791, very frequent)
- UBAP1L: Zeitz-Han retinal dystrophy (OMIM:621558, 11/11)
- USH1C: Usher syndrome type 1B (OMIM:276900, 1/1); Usher syndrome type 1 (ORPHA:231169, very frequent)
- USH1G (USH1 protein network component sans): Usher syndrome type 1 (ORPHA:231169, very frequent)
- USH2A: retinitis pigmentosa 39 (OMIM:613809); Usher syndrome type 2 (ORPHA:231178, very frequent); Retinitis pigmentosa (ORPHA:791, very frequent)
- USP45: Leber congenital amaurosis (ORPHA:65, frequent)
- VSX1: craniofacial anomalies and anterior segment dysgenesis syndrome (OMIM:614195)
- WDPCP: Bardet-Biedl syndrome (ORPHA:110, frequent)
- WHRN (whirlin): Usher syndrome type 2 (ORPHA:231178, very frequent)
- WWOX: developmental and epileptic encephalopathy, 28 (OMIM:616211, 7/17)
- ZNF408: Retinitis pigmentosa (ORPHA:791, very frequent)
- ZNF513: Retinitis pigmentosa (ORPHA:791, very frequent)
- ZNF699: DEGCAGS syndrome (OMIM:619488, 1/13)

Genes in whose patients this phenotype was looked for and not seen (2):
- AFG3L2 (AFG3 like matrix AAA peptidase subunit 2): optic atrophy 12 (OMIM:618977, 0/2)
- AHR : foveal hypoplasia 3 (OMIM:620958, 0/2)

Further genes annotated to more specific terms (43):
ADAM9, ADAR, ALG3, ATF6, CACNA2D4, CFAP410, CLCC1, CLN3, CLN8, CNGA3, CYP4V2, DRAM2, FDXR, FLVCR1, FOXC1, GRK1, HSD17B4, KIF3B, LARGE1, LRIT3, MFRP, MFSD8, NUP54, NUP62, OPN1SW,
PAX6, PDE6D, PDE6H, PEX12, PITPNM3, POC1B, PPT1, RAB28, RAX2, RDH5, RIMS1, TBC1D32, TLCD3B, TPP1, TRIM44, TTLL5, UNC119, VCAN

Phenotype: Abnormal electroretinogram
Any abnormality of the electrical responses of various cell types in the retina as measured by electroretinography.
Identifier: HP:0000512
Synonyms: Abnormal electroretinography; Abnormal ERG; ERG abnormal
Parent terms: is a Abnormal visual electrophysiology
Child terms with annotated genes: Undetectable electroretinogram (39); Abnormal full-field electroretinogram (161); Abnormal pattern electroretinogram (3); Abnormal multifocal electroretinogram (100)
